# TG(15:0/18:1(9Z)/20:2n6)

Organism: Homo sapiens
Source: Harmonizome dataset HMDB Metabolites of Enzymes
Set type: metabolite
Association: protein-metabolite associations by manual literature curation
Measurement: association by literature curation

Genes (34):
- APOA1 (apolipoprotein A1)
- APOA4 (apolipoprotein A4)
- APOA5 (apolipoprotein A5)
- APOB (apolipoprotein B)
- APOC3 (apolipoprotein C3)
- APOE (apolipoprotein E)
- CD36 (CD36 molecule (CD36 blood group))
- CEL (carboxyl ester lipase)
- CES1 (carboxylesterase 1)
- CETP (cholesteryl ester transfer protein)
- CPT1A (carnitine palmitoyltransferase 1A)
- CPT1B (carnitine palmitoyltransferase 1B)
- CPT2 (carnitine palmitoyltransferase 2)
- DGAT1 (diacylglycerol O-acyltransferase 1)
- DGAT2 (diacylglycerol O-acyltransferase 2)
- LIPA (lipase A, lysosomal acid type)
- LIPC (lipase C, hepatic type)
- LIPE (lipase E, hormone sensitive type)
- LIPF (lipase F, gastric type)
- LIPG (lipase G, endothelial type)
- LPL (lipoprotein lipase)
- MGLL (monoglyceride lipase)
- MOGAT1 (monoacylglycerol O-acyltransferase 1)
- MOGAT2 (monoacylglycerol O-acyltransferase 2)
- MOGAT3 (monoacylglycerol O-acyltransferase 3)
- MTTP (microsomal triglyceride transfer protein)
- P4HB (prolyl 4-hydroxylase subunit beta)
- PLB1 (phospholipase B1)
- PNLIP (pancreatic lipase)
- PNLIPRP1 (pancreatic lipase related protein 1)
- PNLIPRP2 (pancreatic lipase related protein 2 (gene/pseudogene))
- PNPLA3 (patatin like domain 3, 1-acylglycerol-3-phosphate O-acyltransferase)
- PNPLA4 (patatin like domain 4, phospholipase and triacylglycerol lipase)
- SLC27A1 (solute carrier family 27 member 1)

Link: http://www.hmdb.ca/metabolites/HMDB43266
